# Calnexin calreticulin cycle

Organism: Rattus norvegicus
Source: Reactome, Enrichment Map gene sets
Note: members projected from human orthologs

Genes (7):
- Pdia3 (protein disulfide isomerase family A, member 3)
- Rps27a (ribosomal protein S27a)
- Ubb (ubiquitin B)
- Ubc (ubiquitin C)
- Canx (calnexin)
- Calr (calreticulin)
- Ubbl1 (ubiquitin B like 1)

Identifier: 10185761
